anchored component of presynaptic membrane
Homo sapiens, SynGO

GO term: GO:0099026

Annotated genes (8):
- CNTN1 (contactin 1): PMID 1729438 (intacttissue, em, antibody)
- CNTN5 (contactin 5): PMID 22285261 (intacttissue, cultneuron, confocal, wb, generic, antibody)
- CNTN6 (contactin 6): PMID 19672956 (intacttissue, confocal, wb, generic, antibody)
- GPC4 (glypican 4): PMID 23911103 (intacttissue, nonneuron, confocal, overexpression, antibody)
- MARCKS (myristoylated alanine rich protein kinase C substrate): PMID 2332803 (intacttissue, em, antagonist)
- MARCKSL1 (MARCKS like 1): PMID 8557647 (intacttissue, nonneuron, wb, generic, antibody)
- RGS7BP (regulator of G protein signaling 7 binding protein): PMID 18094251 (intacttissue, em, antibody)
- SNAP25 (synaptosome associated protein 25): PMID 7698978 (intacttissue, em, wb, generic, antibody)
